# Ppm family protein serine/threonine phosphatases (PPM)

Organism: Drosophila melanogaster
Source: FlyBase gene groups

Members (15):
Ppm1 Pdp CG12091 Pp2C1 Nil CG17746 CG15035 fig CG7115 Mppe alph CG17598 Phlpp CG10417 CG10376

Identifier: FBgg0000262
Parent terms: subgroup of Protein serine/threonine phosphatases (STP)
